KB-431C1.4
Homo sapiens, miEAA, NPInter mature

microRNAs (40):
- hsa-miR-106a-3p
- hsa-miR-106b-3p
- hsa-miR-129-2-3p
- hsa-miR-129-5p
- hsa-miR-141-3p
- hsa-miR-151a-3p
- hsa-miR-154-3p
- hsa-miR-155-3p
- hsa-miR-196b-3p
- hsa-miR-199a-5p
- hsa-miR-199b-5p
- hsa-miR-200a-5p
- hsa-miR-202-3p
- hsa-miR-20b-3p
- hsa-miR-302d-3p
- hsa-miR-31-5p
- hsa-miR-3129-5p
- hsa-miR-340-5p
- hsa-miR-379-3p
- hsa-miR-384
- hsa-miR-410-3p
- hsa-miR-424-5p
- hsa-miR-4500
- hsa-miR-455-3p
- hsa-miR-4644
- hsa-miR-487a-3p
- hsa-miR-489-3p
- hsa-miR-493-5p
- hsa-miR-495-3p
- hsa-miR-501-3p
- hsa-miR-502-5p
- hsa-miR-519d-3p
- hsa-miR-520e-3p
- hsa-miR-526b-3p
- hsa-miR-5590-3p
- hsa-miR-5688
- hsa-miR-613
- hsa-miR-655-3p
- hsa-miR-7-2-3p
- hsa-miR-93-3p
